Disease: primary hyperoxaluria
Species: Homo sapiens
Database: GenCC gene-disease validity submissions
Identifier: MONDO:0002474

Genes (1):
- SLC26A6 (solute carrier family 26 member 6): limited (autosomal dominant, PanelApp Australia) PMID:21170874 PMID:32660969
